MP_ABNORMAL_PRE_B_CELL_MORPHOLOGY
Mus musculus, MSigDB 2026.2.Mm, Mammalian Phenotype Ontology

any structural anomaly of the cells in the B lymphocyte lineage that have undergone VDJ rearrangement of the immunoglobulin heavy chain and are in the process of V-J rearrangement of the light chain: these cells express mu heavy chain on the cell surface

Exact source: MP:0002403

Members (92):
Abl1, Aff1, Arid3a, Asxl1, Atm, Atp11c, Bcl2, Blnk, Bmf, Btk, Card11, Ccnd3, Cd24a, Cd69, Cd72, Cd79a, Cd79b, Cdh17, Crebbp, Cxcl12, Cxcr2, Cycs, Dck, Dclre1c, Dkc1,
Dsg3, Esr2, Ewsr1, Fes, Flt3, Flt3l, Fnip1, Fshr, Fzd9, Hax1, Hspa9, Htra2, Ifng, Ighm, Igkc, Igll1, Ikzf1, Ikzf3, Il2, Il2rg, Inpp5d, Jak3, Kat6a, Kmt2e, Lrrc8a,
Mgat5b, Msi2, Mtss1, Myb, Mzb1, Nbn, Nfkbia, Nudcd3, Pdia6, Pfdn1, Pik3ap1, Pik3r1, Plcg2, Pnp, Pole3, Polg, Pou2af1, Prkdc, Ptpn2, Rad50, Rag2, Relb, Rnf8, Serpini2, Sgpl1,
Sh2b3, Sh3bp2, Siglecg, Socs1, Son, Sox4, Spi1, Ssbp2, St6galnac2, Syk, Tcf12, Tcf3, Tet2, Twsg1, Vpreb1a, Wbp1l, Xrcc6
